NAA30 (Homo sapiens): relations recorded in MSigDB transcription factor motif sets

NAA30 has its expression controlled by ARNT; E4F1; ESR1; ESRRA; GABPA; GABPB2; HSF1; HSF2; JUN; MAX; MEF2A; MYC; NF1; PAX4; REPIN1; RORA; SREBF1.